Disease: Warburg micro syndrome 2
Species: Mus musculus
Database: Alliance of Genome Resources disease annotations
Description: A Warburg micro syndrome that has material basis in autosomal recessive inheritance of homozygous or compound heterozygous mutation in the RAB3GAP2 gene on chromosome 1q41.
Identifier: DOID:0110717
Synonyms: MICRO SYNDROME 2; WARBM2
Parent terms: is a Warburg micro syndrome
Evidence codes: IEA electronic annotation

Associated genes (1):
- Rab3gap2 (RAB3 GTPase activating protein subunit 2): implicated via orthology, IEA based on RAB3GAP2 (Hsa)
